Compound: Ursolic acid
Species: Homo sapiens
Database: DSigDB
Evidence: ChEMBL activity

Targets (12):
- GSK3B (glycogen synthase kinase 3 beta)
- HDAC3 (histone deacetylase 3)
- PTGS1 (prostaglandin-endoperoxide synthase 1)
- HDAC5 (histone deacetylase 5)
- HDAC1 (histone deacetylase 1)
- HSD11B1 (hydroxysteroid 11-beta dehydrogenase 1)
- HDAC4 (histone deacetylase 4)
- PPARA (peroxisome proliferator activated receptor alpha)
- PTPN1 (protein tyrosine phosphatase non-receptor type 1)
- AKR1B10 (aldo-keto reductase family 1 member B10)
- HDAC6 (histone deacetylase 6)
- PTGS2 (prostaglandin-endoperoxide synthase 2)
